# GOMF_GALACTOSIDASE_ACTIVITY

Organism: Mus musculus
Source: MSigDB 2026.2.Mm, GO molecular function

galactosidase activity

Members (8):
- Gla (galactosidase, alpha)
- Glb1 (galactosidase, beta 1)
- Glb1l (galactosidase, beta 1-like)
- Glb1l2 (galactosidase, beta 1-like 2)
- Glb1l3 (galactosidase, beta 1 like 3)
- Gm1110 (predicted gene 1110)
- Myorg (myogenesis regulating glycosidase (putative))
- Naga (N-acetyl galactosaminidase, alpha)

Exact source: GO:0015925
